# AMPA glutamate receptor activity

Organism: Bos taurus
Source: Gene Ontology annotations
Aspect: molecular function
Evidence codes: IBA biological aspect of ancestor; IEA electronic annotation

An ionotropic glutamate receptor activity that exhibits fast gating by glutamate and acts by opening a cation channel permeable to sodium, potassium, and, in the absence of a GluR2 subunit, calcium.

Genes annotated directly (5):
- GRIA1 (glutamate ionotropic receptor AMPA type subunit 1): enables, IEA
- GRIA2 (glutamate ionotropic receptor AMPA type subunit 2): enables, IBA
- GRIA3 (glutamate ionotropic receptor AMPA type subunit 3): enables, IBA; IEA
- GRIA4 (glutamate ionotropic receptor AMPA type subunit 4): enables, IEA
- GRID2 (glutamate ionotropic receptor delta type subunit 2): enables, IBA

Identifier: GO:0004971
Synonyms: alpha-amino-3-hydroxy-5-methyl-4-isoxazole propionate selective glutamate receptor activity; AMPA receptor activity
Parent terms: is a glutamate-gated receptor activity
